GO term: negative regulation of nodal receptor complex assembly
Species: Rattus norvegicus
Database: Gene Ontology annotations
Description: Any process that stops, prevents or reduces the frequency, rate or extent of nodal receptor complex assembly.
Identifier: GO:1900124
Synonyms: down regulation of ActRIIB.ALK4.EGF-CFC complex formation; down regulation of nodal receptor complex assembly; down regulation of nodal receptor complex formation; down-regulation of ActRIIB.ALK4.EGF-CFC complex formation; down-regulation of nodal receptor complex assembly; down-regulation of nodal receptor complex formation
Parent terms: is a negative regulation of protein-containing complex assembly; is a regulation of nodal receptor complex assembly
Regulates: negatively regulates nodal receptor complex assembly
Aspect: biological process
Evidence codes: IEA electronic annotation; ISO sequence orthology

Genes annotated directly (1):
- Lefty1 (left right determination factor 1): involved in, IEA; ISO
